Gene list: hedgehog signaling complex
Species: Homo sapiens
Database: Harmonizome dataset COMPARTMENTS Text-mining Protein Localization Evidence Scores
Description: A multiprotein complex that binds microtubules in a Hedgehog-dependent manner, and is required for signal transduction by members of the Hedgehog family of proteins. The core components of the complex are the serine/threonine protein kinase Fused, the kinesin motor protein Costal2 (Cos2), and a zinc finger transcription factor (Gli family members in humans, and Cubitus interruptus (Ci) in Drosophila). (Gene Ontology, GO_0035301)
Set type: cellular component
Association: protein-cellular component associations from automated text-mining of biomedical literature
Measurement: association by text-mining

Genes (2):
SMO, PTCH1
